Gene list: PMC3384313-supp Gks190 nar-02270-m-2011-File011.xlsx-HepG2 Target Genes m2p1kb-Table S3 HNF4-specific Binding Sites And Gene Ontology Analysis Of HNF4α Specific Target Genes HNF4A
Species: Homo sapiens
Database: Enrichr library Rummagene transcription factors
Study: PMC3384313
Set type: gene sets mined from supplementary tables of open-access papers
Resource: https://rummagene.com/

Genes (54):
- GGT2P (gamma-glutamyltransferase 2, pseudogene)
- PCYT2 (phosphate cytidylyltransferase 2, ethanolamine)
- PDZK1 (PDZ domain containing 1)
- CHST13 (carbohydrate sulfotransferase 13)
- HIRA (histone cell cycle regulator)
- HAAO (3-hydroxyanthranilate 3,4-dioxygenase)
- PLA2G12B (phospholipase A2 group XIIB)
- GGTLC2 (gamma-glutamyltransferase light chain 2)
- ACOT2 (acyl-CoA thioesterase 2)
- HGD (homogentisate 1,2-dioxygenase)
- SRSF11 (serine and arginine rich splicing factor 11)
- COPA (coat protein complex I subunit alpha)
- AHSG (alpha 2-HS glycoprotein)
- XYLB (xylulokinase)
- KLC4 (kinesin light chain 4)
- FKBP10 (FKBP prolyl isomerase 10)
- ALDH6A1 (aldehyde dehydrogenase 6 family member A1)
- MLX (MAX dimerization protein MLX)
- AQP11 (aquaporin 11)
- INHBE (inhibin subunit beta E)
- PDZK1P1 (PDZ domain containing 1 pseudogene 1)
- BPHL (biphenyl hydrolase like)
- CCDC93 (CCC complex scaffolding subunit CCDC93)
- GGT1 (gamma-glutamyltransferase 1)
- IQSEC1 (IQ motif and Sec7 domain ArfGEF 1)
- GGT3P (gamma-glutamyltransferase 3 pseudogene)
- ASAH1 (N-acylsphingosine amidohydrolase 1)
- EHHADH (enoyl-CoA hydratase and 3-hydroxyacyl CoA dehydrogenase)
- CYB5R3 (cytochrome b5 reductase 3)
- GGTLC1 (gamma-glutamyltransferase light chain 1)
- SAMHD1 (SAM and HD domain containing deoxynucleoside triphosphate triphosphohydrolase 1)
- SHARPIN (SHANK associated RH domain interactor)
- CYB5A (cytochrome b5 type A)
- GGTLC3 (gamma-glutamyltransferase light chain family member 3)
- CFB (complement factor B)
- SLC16A4 (solute carrier family 16 member 4)
- HSD17B11 (hydroxysteroid 17-beta dehydrogenase 11)
- CCR6 (C-C motif chemokine receptor 6)
- CLDN19 (claudin 19)
- CFLAR (CASP8 and FADD like apoptosis regulator)
- ACOT1 (acyl-CoA thioesterase 1)
- BNIP3 (BCL2 interacting protein 3)
- ENTPD2 (ectonucleoside triphosphate diphosphohydrolase 2)
- SEMA4G (semaphorin 4G)
- HNF1A (HNF1 homeobox A)
- LRRC1 (leucine rich repeat containing 1)
- RIN3 (Ras and Rab interactor 3)
- RIPK4 (receptor interacting serine/threonine kinase 4)
- RAB32 (RAB32, member RAS oncogene family)
- NADK (NAD kinase)
- FUOM (fucose mutarotase)
- NEU4 (neuraminidase 4)
- PIPOX (pipecolic acid and sarcosine oxidase)
- USP31 (ubiquitin specific peptidase 31)
